Organism: Caenorhabditis elegans
Source: Alliance of Genome Resources disease annotations
Evidence codes: IEA electronic annotation

Associated genes (1):
- ver-1 (Protein ver-1): marker via orthology, IEA based on PDGFRA (Hsa)

Disease: craniopharyngioma
A benign pituitary-region neoplasm that originates from Rathke's pouch. The two major histologic and clinical subtypes are adamantinous (or classical) craniopharyngioma and papillary craniopharyngioma. The adamantinous form presents in children and adolescents as an expanding cystic lesion in the pituitary region. The cystic cavity is filled with a black viscous substance and histologically the tumor is composed of adamantinomatous epithelium and areas of calcification and necrosis. Papillary craniopharyngiomas occur in adults, and histologically feature a squamous epithelium with papillations. (From Joynt, Clinical Neurology, 1998, Ch14, p50)
Identifier: DOID:3840
Synonyms: adult craniopharyngioma; adult craniopharyngiomas; Child Craniopharyngioma; Child Craniopharyngiomas; Craniopharyngiomas; neoplasm of Rathke's pouch
Parent terms: is a central nervous system benign neoplasm; is a neuroectodermal tumor
